Organism: Homo sapiens
Source: Harmonizome dataset GO Biological Process Annotations
Set type: biological process
Association: gene-biological process associations from curated gene annotations
Measurement: association by literature curation

Genes (7):
- AGT (angiotensinogen)
- CCL5 (C-C motif chemokine ligand 5)
- CD300A (CD300a molecule)
- GH1 (growth hormone 1)
- IL12B (interleukin 12B)
- IL23A (interleukin 23 subunit alpha)
- IL23R (interleukin 23 receptor)

Gene list: regulation of activation of janus kinase activity
Any process that modulates the frequency or rate of activation of JAK protein. The activation of JAK protein is the process of introducing a phosphate group to a tyrosine residue of a JAK (Janus Activated Kinase) protein, thereby activating it. (Gene Ontology, GO_0010533)
Link: http://amigo.geneontology.org/amigo/term/GO:0010533
